# nuclear type mitochondrial complex I deficiency 32

Organism: Homo sapiens
Source: Alliance of Genome Resources disease annotations
Evidence codes: IAGP association of genotype and phenotype

A nuclear type mitochondrial complex I deficiency that has material basis in homozygous or compound heterozygous mutation in the NDUFB8 gene on chromosome 10q24.31.

Associated genes (1):
- NDUFB8 (NADH:ubiquinone oxidoreductase subunit B8): implicated, IAGP

Identifier: DOID:0112080
Synonyms: MC1DN32; NDUFB8-RELATED CONDITION
Parent terms: is a autosomal recessive disease; is a nuclear type mitochondrial complex I deficiency
